PD227556
Homo sapiens, Probes & Drugs

Targets (12):
- HTT (huntingtin): biochemical pActivity 5.95
- FFP: biochemical pActivity 5.0
- LMNA (lamin A/C): biochemical pActivity 5.0
- ALDH1A1 (aldehyde dehydrogenase 1 family member A1): biochemical pActivity 4.55
- ALOX12 (arachidonate 12-lipoxygenase, 12S type): biochemical pActivity 5.05
- PTPN11 (protein tyrosine phosphatase non-receptor type 11): biochemical pActivity 4.65
- LEF: biochemical pActivity 5.5
- ALOX15 (arachidonate 15-lipoxygenase): biochemical pActivity 5.3
- HSD17B10 (hydroxysteroid 17-beta dehydrogenase 10): biochemical pActivity 4.7
- HPGD (15-hydroxyprostaglandin dehydrogenase): biochemical pActivity 4.7
- PKM (pyruvate kinase M1/2): biochemical pActivity 4.5
- MAPT (microtubule associated protein tau): biochemical pActivity 4.55
